Organism: Homo sapiens
Source: Enrichr library Rare Diseases GeneRIF Gene Lists
Set type: genes associated with a disease
Resource: https://www.ncbi.nlm.nih.gov/gene/about-generif

Genes (96):
- IL6 (interleukin 6)
- SPP1 (secreted phosphoprotein 1)
- ATM (ATM serine/threonine kinase)
- CYP7A1 (cytochrome P450 family 7 subfamily A member 1)
- F2 (coagulation factor II, thrombin)
- IFNAR1 (interferon alpha and beta receptor subunit 1)
- OPA1 (OPA1 mitochondrial dynamin like GTPase)
- IL1B (interleukin 1 beta)
- CHIA (chitinase acidic)
- C3 (complement C3)
- FCGR3A (Fc gamma receptor IIIa)
- TNFSF4 (TNF superfamily member 4)
- C4A (complement C4A (Chido/Rodgers blood group))
- MMP2 (matrix metallopeptidase 2)
- CXCL5 (C-X-C motif chemokine ligand 5)
- ATG5 (autophagy related 5)
- MOG (myelin oligodendrocyte glycoprotein)
- STAT4 (signal transducer and activator of transcription 4)
- IL7R (interleukin 7 receptor)
- AGTRAP (angiotensin II receptor associated protein)
- PECAM1 (platelet and endothelial cell adhesion molecule 1)
- IL2RA (interleukin 2 receptor subunit alpha)
- IL32 (interleukin 32)
- CRP (C-reactive protein)
- IL37 (interleukin 37)
- CD40LG (CD40 ligand)
- HMGB1 (high mobility group box 1)
- AQP1 (aquaporin 1 (Colton blood group))
- IL10 (interleukin 10)
- APP (amyloid beta precursor protein)
- HLA-DQB1 (major histocompatibility complex, class II, DQ beta 1)
- C1QC (complement C1q C chain)
- GFAP (glial fibrillary acidic protein)
- HCRT (hypocretin neuropeptide precursor)
- HTT (huntingtin)
- CD226 (CD226 molecule)
- CHIT1 (chitinase 1)
- F10 (coagulation factor X)
- GPC5 (glypican 5)
- IL22 (interleukin 22)
- NOTCH4 (notch receptor 4)
- HLA-DQA1 (major histocompatibility complex, class II, DQ alpha 1)
- CCL2 (C-C motif chemokine ligand 2)
- HP (haptoglobin)
- HLA-DPB1 (major histocompatibility complex, class II, DP beta 1)
- DPYSL5 (dihydropyrimidinase like 5)
- HLA-B (major histocompatibility complex, class I, B)
- MMP9 (matrix metallopeptidase 9)
- IL17F (interleukin 17F)
- CD59 (CD59 molecule (CD59 blood group))
- TNFRSF1A (TNF receptor superfamily member 1A)
- PLA2G7 (phospholipase A2 group VII)
- IFI30 (IFI30 lysosomal thiol reductase)
- AQP5 (aquaporin 5)
- PTPN22 (protein tyrosine phosphatase non-receptor type 22)
- CXCL10 (C-X-C motif chemokine ligand 10)
- APOA1 (apolipoprotein A1)
- IL17A (interleukin 17A)
- CD163 (CD163 molecule)
- ACE2 (angiotensin converting enzyme 2)
- IRF5 (interferon regulatory factor 5)
- CNTNAP2 (contactin associated protein 2)
- CD6 (CD6 molecule)
- HLA-C (major histocompatibility complex, class I, C)
- PAFAH1B1 (platelet activating factor acetylhydrolase 1b regulatory subunit 1)
- CD40 (CD40 molecule)
- CXCL13 (C-X-C motif chemokine ligand 13)
- HSPA5 (heat shock protein family A (Hsp70) member 5)
- ACE (angiotensin I converting enzyme)
- MAPT (microtubule associated protein tau)
- TPMT (thiopurine S-methyltransferase)
- RETN (resistin)
- CHI3L1 (chitinase 3 like 1)
- IFNA1 (interferon alpha 1)
- AMBP (alpha-1-microglobulin/bikunin precursor)
- PDCD1 (programmed cell death 1)
- GJA1 (gap junction protein alpha 1)
- HLA-DRB1 (major histocompatibility complex, class II, DR beta 1)
- HLA-A (major histocompatibility complex, class I, A)
- SLC1A2 (solute carrier family 1 member 2)
- CD58 (CD58 molecule)
- PTX3 (pentraxin 3)
- IRF8 (interferon regulatory factor 8)
- SAA1 (serum amyloid A1)
- RTN4 (reticulon 4)
- AQP9 (aquaporin 9)
- TNFSF13B (TNF superfamily member 13b)
- KCNJ10 (potassium inwardly rectifying channel subfamily J member 10)
- IL27 (interleukin 27)
- VCAM1 (vascular cell adhesion molecule 1)
- CYP27B1 (cytochrome P450 family 27 subfamily B member 1)
- FCRL3 (Fc receptor like 3)
- IL21 (interleukin 21)
- AQP4 (aquaporin 4)
- CH25H (cholesterol 25-hydroxylase)
- TAX1BP1 (Tax1 binding protein 1)

Gene set: Devic disease
